Econazole
Homo sapiens, Enrichr library IDG Drug Targets 2022

Set type: protein targets of a drug or compound
Resource: https://drugcentral.org/

Genes (59):
- CYP2C9 (cytochrome P450 family 2 subfamily C member 9)
- ADRB1 (adrenoceptor beta 1)
- HTR2C (5-hydroxytryptamine receptor 2C)
- HTR2A (5-hydroxytryptamine receptor 2A)
- TBXAS1 (thromboxane A synthase 1)
- CYP8B1 (cytochrome P450 family 8 subfamily B member 1)
- ACHE (acetylcholinesterase (Yt blood group))
- PGR (progesterone receptor)
- ORAI1 (ORAI calcium release-activated calcium modulator 1)
- IDO2 (indoleamine 2,3-dioxygenase 2)
- CYP17A1 (cytochrome P450 family 17 subfamily A member 1)
- DRD1 (dopamine receptor D1)
- OPRK1 (opioid receptor kappa 1)
- ADRA2A (adrenoceptor alpha 2A)
- DRD2 (dopamine receptor D2)
- DRD3 (dopamine receptor D3)
- CYP1A2 (cytochrome P450 family 1 subfamily A member 2)
- ADRA1D (adrenoceptor alpha 1D)
- HTR6 (5-hydroxytryptamine receptor 6)
- SIGMAR1 (sigma receptor chaperone 1)
- SLC6A4 (solute carrier family 6 member 4)
- OPRD1 (opioid receptor delta 1)
- HTR1A (5-hydroxytryptamine receptor 1A)
- TACR1 (tachykinin receptor 1)
- FYN (FYN proto-oncogene, Src family tyrosine kinase)
- MC5R (melanocortin 5 receptor)
- PGRMC1 (progesterone receptor membrane component 1)
- MC3R (melanocortin 3 receptor)
- MMP9 (matrix metallopeptidase 9)
- HTR2B (5-hydroxytryptamine receptor 2B)
- TACR2 (tachykinin receptor 2)
- AR (androgen receptor)
- HTR1B (5-hydroxytryptamine receptor 1B)
- DRD4 (dopamine receptor D4)
- ADORA2A (adenosine A2a receptor)
- OPRM1 (opioid receptor mu 1)
- CYP2C19 (cytochrome P450 family 2 subfamily C member 19)
- CHRM2 (cholinergic receptor muscarinic 2)
- ADRA2B (adrenoceptor alpha 2B)
- SLC6A2 (solute carrier family 6 member 2)
- MDH1 (malate dehydrogenase 1)
- ADRB3 (adrenoceptor beta 3)
- SLC6A3 (solute carrier family 6 member 3)
- EGFR (epidermal growth factor receptor)
- CYP51A1 (cytochrome P450 family 51 subfamily A member 1)
- CHRM3 (cholinergic receptor muscarinic 3)
- CHRM4 (cholinergic receptor muscarinic 4)
- BCHE (butyrylcholinesterase)
- CNR1 (cannabinoid receptor 1)
- HRH2 (histamine receptor H2)
- ERBB2 (erb-b2 receptor tyrosine kinase 2)
- IDO1 (indoleamine 2,3-dioxygenase 1)
- CYP2D6 (cytochrome P450 family 2 subfamily D member 6 (gene/pseudogene))
- NPY2R (neuropeptide Y receptor Y2)
- CYP3A4 (cytochrome P450 family 3 subfamily A member 4)
- ADRA1A (adrenoceptor alpha 1A)
- ADORA1 (adenosine A1 receptor)
- ADORA3 (adenosine A3 receptor)
- CHRM1 (cholinergic receptor muscarinic 1)
